Gene set: HEMAGLOBIN NODE98
Species: Homo sapiens
Database: SignatureDB (Staudt laboratory)

Genes (3):
- HBA1
- HBA2
- HBB
